negative regulation of phosphatase activity (GO:0010923)
Caenorhabditis elegans, WormEnrichr library GO Biological Process AutoRIF Predicted zscore

Set type: genes predicted for the term from their co-expression with genes already linked to it

Genes (200):
tbx-36, C50E3.5, efr-3, F56C9.10, usp-46, aka-1, vps-8, hmp-2, dgk-4, K06B9.4, rtel-1, nos-1, athp-2, daf-18, F45F2.10, gldi-3, rabx-5, inpp-4B, D1044.6, gla-3, wdr-20, ints-1, usip-1, let-363, depd-5,
oma-2, F41H10.3, npp-9, T26A5.6, eif-2A, nhr-66, K09E3.7, tdc-1, polq-1, snf-6, apc-17, sqv-5, sup-17, let-765, ptc-1, dock-11, inx-14, scpr-1, Y59A8B.21, F48A11.4, memi-2, T28B11.1, era-1, Y50D7A.8, wdr-4,
sax-7, F55H2.7, kin-4, pdzd-8, C50B6.3, sin-3, nhl-2, clk-2, cyb-2.1, Y57E12AL.1, picc-1, msh-6, rrf-3, meg-1, cec-10, F54B3.1, sinh-1, sel-5, exo-1, mut-7, msh-5, psme-4, dmd-9, rde-1, dcap-2,
C09D4.4, trcs-2, ZK524.4, F31B9.3, nte-1, suco-1, met-2, npp-14, ric-7, ttc-17, F23D12.2, ehbp-1, C05C10.5, catp-6, pmr-1, dhc-1, ints-2, pph-4.2, T24B8.7, tbc-9, unc-26, F26G1.1, R119.1, T11G6.5, pole-1,
crml-1, dvc-1, F33G12.3, R06C7.2, atl-1, mtm-6, K03H1.11, cpna-3, pie-1, tbc-2, unc-71, uba-1, T13F2.6, rmh-1, ikke-1, pms-2, rbc-2, rev-3, nyn-2, dagl-2, lin-45, ubr-4, zif-1, rict-1, mrp-7,
fnip-2, sur-2, nmy-2, R05D3.12, maco-1, H04D03.2, wago-1, mex-6, glp-1, osta-3, ufd-3, zyg-11, ZK688.5, supr-1, bltp-2, F55A12.5, ztf-20, vps-51, ced-5, par-3, puf-5, puf-6, usp28, rig-4, dcaf-1,
fcho-1, pgap-1, F32D1.7, cyld-1, R05H10.3, sumv-1, pos-1, gld-3, C32D5.10, mip-2, C16C8.12, memi-1, vps-35, wrn-1, phka-1, pho-5, pifk-1A, M106.3, hxk-1, age-1, cfp-1, par-4, mex-5, kin-18, M01B12.4,
lst-6, ztf-1, plst-1, spn-4, mask-1, B0511.12, mre-11, ima-2, mel-26, aap-1, lat-1, F47D12.9, rskn-1, smc-6, zyg-9, F25G6.9, C18H2.2, num-1, W06B4.1, ubr-5, npp-12, ipla-6, ztf-8, T05H10.1, gls-1
